Organism: Schizosaccharomyces pombe
Source: PomBase single-locus phenotype annotations

Genes whose perturbation gives this phenotype (1):
- dmc1 (RecA family recombinase DMC1): dmc1delta (deletion, gel electrophoresis) PMID:15238514

Phenotype: normal meiotic recombination double-strand break repair
A cellular process phenotype in which the repair of double-strand breaks formed as part of meiotic recombination is normal (i.e. indistinguishable from wild type).
Identifier: FYPO:0005138
Synonyms: normal double-strand break repair during meiotic recombination; normal double-strand break repair involved in reciprocal meiotic recombination; normal DSB repair involved in reciprocal meiotic recombination
Parent terms: is a normal meiotic cell cycle process
